Organism: Xenopus laevis
Source: Gene Ontology annotations
Aspect: biological process
Evidence codes: ISS sequence or structural similarity

Genes annotated directly: acts upstream of or within, ISS (8):
eml4.S, seh1l.L, ska3.L, cul3.L, seh1l.S, spdl1.S, cul3.S, spdl1.L

Further genes annotated to more specific terms (4):
- champ1.S
- kif2c.S (kinesin family member 2C S homeolog)
- ndc80.L (NDC80 kinetochore complex component L homeolog)
- ndc80.S (NDC80 kinetochore complex component S homeolog)

GO term: mitotic metaphase chromosome alignment
A chromosome localization process whereby chromosomes are positioned in a specific order and orientation at the metaphase plate (spindle equator), during mitotic chromosome segregation. This alignment ensures that each daughter cell will receive the correct number of chromosomes during cell division.
Identifier: GO:0007080
Parent terms: is a metaphase chromosome alignment; is a mitotic cell cycle process; part of mitotic sister chromatid segregation
Child terms with annotated genes: attachment of mitotic spindle microtubules to kinetochore (7)
